# chemical compound accumulation: increased (medium-chain fatty acid)

Organism: Saccharomyces cerevisiae S288C
Source: Saccharomyces Genome Database phenotype annotations

Genes whose perturbation gives this phenotype (1):
- FAS1 (tetrafunctional fatty acid synthase subunit FAS1): overexpression, classical genetics PMID:16233438

Parent terms: is a chemical compound accumulation: increased
